Organism: Danio rerio
Source: Gene Ontology annotations
Aspect: biological process
Evidence codes: IBA biological aspect of ancestor; IEA electronic annotation

Genes annotated directly (4):
- taf1 (TAF1 RNA polymerase II, TATA box binding protein (TBP)-associated factor): involved in, IBA
- taf2 (TAF2 RNA polymerase II, TATA box binding protein (TBP)-associated factor): involved in, IEA
- taf6l (TAF6-like RNA polymerase II, p300/CBP-associated factor (PCAF)-associated factor): involved in, IBA
- taf9 (TAF9 RNA polymerase II, TATA box binding protein (TBP)-associated factor): involved in, IBA

GO term: RNA polymerase II preinitiation complex assembly
The formation of a large multiprotein-DNA complex that self-assembles on gene promoter through the sequential recruitment of the general initiation factors that compose the preinitiation complex (PIC) (which may include TFIIA, TFIIB, TFIID, TFIIE, TFIIF, and TFIIH complexes). The PIC engages RNA polymerase II on its DNA template strand and sparks polymerization of the first few RNA nucleotides of the nascent transcript, of which 8 are base-paired with the DNA template within a DNA bubble. PIC assembly may result in a pause step, which marks the end of the PIC assembly and may be followed by promoter clearance (exact synonym: promoter escape). For RNA polymerase II PIC assembly is preceded by the formation of a nucleosome-free region that allows the transcription machinery to access the promoter DNA.
Identifier: GO:0051123
Synonyms: RNA polymerase II transcription PIC biosynthesis; RNA polymerase II transcription PIC formation; RNA polymerase II transcriptional preinitiation complex assembly; RNA polymerase II transcriptional preinitiation complex formation
Parent terms: is a transcription preinitiation complex assembly; part of transcription initiation at RNA polymerase II promoter
